Phenotype: Increased hepatic echogenicity
Species: Homo sapiens
Database: Human Phenotype Ontology gene annotations
Description: Increased echogenicity of liver tissue on sonography, manifested as an increased amount of white on the screen of the sonography device.
Identifier: HP:0031141
Synonyms: Hyperechogenic liver
Parent terms: is a Abnormal hepatic echogenicity

Genes with this phenotype in their diseases (8):
- LIPA (lipase A, lysosomal acid type): lysosomal acid lipase deficiency (OMIM:278000, 1/1)
- MPV17 (mitochondrial inner membrane protein MPV17): mitochondrial DNA depletion syndrome 6 (hepatocerebral type) (OMIM:256810, 2/2)
- PCK1 (phosphoenolpyruvate carboxykinase 1): phosphoenolpyruvate carboxykinase deficiency, cytosolic (OMIM:261680, 1/1)
- PCYT1A (phosphate cytidylyltransferase 1A, choline): spondylometaphyseal dysplasia-cone-rod dystrophy syndrome (OMIM:608940, 2/4)
- PSKH1 (protein serine kinase H1): cholestasis, progressive familial intrahepatic, 13 (OMIM:620962, 2/2)
- SLC37A4 (solute carrier family 37 member 4): congenital disorder of glycosylation, type IIw (OMIM:619525, 1/1)
- STAT3 (signal transducer and activator of transcription 3): hyper-IgE recurrent infection syndrome 1, autosomal dominant (OMIM:147060, 6/25)
- UGGT1 (UDP-glucose glycoprotein glucosyltransferase 1): Congenital disorder of glycosylation, type IICC (OMIM:621381, 1/11)
